# ERK5 cascade

Organism: Mus musculus
Source: Gene Ontology annotations
Aspect: biological process
Evidence codes: IEA electronic annotation; ISO sequence orthology

A MAPK cascade containing at least the ERK5 MAP kinase (MAPK7; also called BMK1). It starts with the activation of a MAP3K, and the consecutive activation of a MPK2K and of ERK5. The cascade can also contain an additional tier: the upstream MAP4K. The kinases in each tier phosphorylate and activate the kinases in the downstream tier. The ERK5 cascade is activated by stress, mitogens, and by G protein-coupled receptors, and results in cellular responses such as cell growth, cell differentiation and development.

Genes annotated directly (3):
- Mef2a (myocyte enhancer factor 2A): involved in, ISO
- Mapk7 (mitogen-activated protein kinase 7): involved in, ISO
- Map2k5 (mitogen-activated protein kinase kinase 5): involved in, ISO; IEA

Identifier: GO:0070375
Synonyms: big MAP kinase signaling cascade; BMK cascade; BMK signaling pathway; BMK signalling pathway; BMK1 cascade; ERK5 signaling pathway
Parent terms: is a MAPK cascade
